Organism: Homo sapiens
Source: Harmonizome
Sets of proteins targeted by drugs by data aggregation

CRHR1 (CP-316,311)
CCR9 ([125I]CCL25 (HUMAN))
HMMR, ICAM1, CD44 (HYALURONIC ACID; A mucopolysaccharide composed of N-acetylglucosamine and glucuronic acid subunits. It is found in the connective tissues of vertebrates. (Chemical Entities of Biological Interest Ontology, CHEBI_16336))
HTR1F (LASMIDITAN SUCCINATE)
SLC5A1 (GSK-1614235)
RXFP1 (SE301)
PRLHR (PRRP-31)
TRPM8, TRPA1 (MENTHOL)
EHMT2 (GAMMA-AMINOBUTYRIC ACID; A gamma-amino acid that is butanoic acid with the amino substituent located at C-4. (Chemical Entities of Biological Interest Ontology, CHEBI_16865))
ERBB4, ERBB2, EGFR (EGFR/ERBB-2/ERBB-4 INHIBITOR)
OPN4, OPRD1, OPRK1 (CARFENTANIL)
GPR84 (2-HYDROXYLAURIC ACID; A monohydroxy fatty acid with a lauric acid core substituted at position 2 by a hydroxy group, which confers chirality; a component of cellular lipids in Pseudomonas strains. (Chemical Entities of Biological Interest Ontology, CHEBI_36211))
GHSR (CAPROMORELIN TARTRATE)
FSHR (CORIFOLLITROPIN ALFA)
CLK1, DYRK1B, CLK2, DYRK1A, CLK4 (COMPOUND 17 [PMID: 23642479])
HMGCR (COMPOUND 29 [PMID: 15686906])
CASR (COMPOUND 18C [PMID:19143533])
CYSLTR1, CYSLTR2 (PRANLUKAST)
SSTR4, SSTR1, SSTR3, SSTR5, SSTR2 ([125I]CGP 23996)
INS, INSR (INSULIN ZINC SUSP RECOMBINANT HUMAN)
CD19 (AUTOLOGOUS CD19 CAR-EXPRESSING CD4+/CD8+ T-CELLS MB-CART19.1)
CHRM2, CYP2C9, CYP1A2, CYP2D6, CYP3A4 (ENDO-ATROPINE)
FDFT1 (COMPOUND 8 [PMID: 19191557])
CEACAM5 (ANTI-CEA CAR T CELLS)
F2R (TFLLR-NH2)
MSLN (ANTI-MESOTHELIN CAR T CELLS PREPARATION)
CDKN2A, PLK1 (HMN-214)
ZBTB7A (BMS-986470)
MALT1, GFER, GLP1R (MEPAZINE ACETATE)
MVK (DIMETHYLALLYL DIPHOSPHATE)

Collection: DGIdb Drug Targets 2026
